Panel: Prepair 1000+ (part 4 of 6)
Species: Homo sapiens
Database: PanelApp Australia gene panels (green: diagnostic grade; amber: borderline; red: low evidence)
Description: This panel was originally developed as part of the Australian Reproductive Genetic Carrier Screening Research Project, also known as Mackenzie’s Mission (Kirk et al 2020; PMID: 32678339). It has been further revised by Victorian Clinical Genetics Services based on research findings and experience of the clinical and laboratory teams. Genes included are associated with conditions that have an onset in childhood, are able to be screened using existing technology, have a severe impact on the affected individual, and have limited and/or burdensome treatment. Genes associated with treatable conditions are only included if the conditions are not covered by newborn screening in Australia. Please note only Green genes are analysed and reported.
Parent terms: is a Screening

Genes on the panel, continued:
- EIF2B1 (eukaryotic translation initiation factor 2B subunit alpha): green, (biallelic; Leukoencephalopathy with vanishing white matter 1, with or without ovarian failure MIM#603896) PMID:34745209
- IL11RA: green, (biallelic; Craniosynostosis and dental anomalies, MIM#614188) PMID:29926465 PMID:24498618
- PYCR1: green, (biallelic; Cutis laxa, autosomal recessive, type IIB MIM#612940; Cutis laxa, autosomal recessive, type IIIB MIM#614438)
- TTC7A: green, (biallelic; Gastrointestinal defects and immunodeficiency syndrome MIM#243150) PMID:28936210 PMID:30553809
- DOCK8: green, (biallelic; Hyper-IgE recurrent infection syndrome, autosomal recessive, MIM#243700) PMID:19776401 PMID:20622910
- ATP8A2: green, (biallelic; Cerebellar ataxia, impaired intellectual development, and dysequilibrium syndrome 4 (MIM#615268)) PMID:22892528 PMID:31612321
- SERPINH1: green, (biallelic; Osteogenesis imperfecta, type X, MIM# 613848; Osteogenesis imperfecta type 10, MONDO:0013459) PMID:20188343 PMID:25510505
- PRKRA (protein activator of interferon induced protein kinase EIF2AK2): green, (biallelic; Dystonia 16, MIM#612067) PMID:25142429 PMID:29279192
- SKIC2: green, (biallelic; Trichohepatoenteric syndrome 2, MIM# 614602) PMID:22444670 PMID:34414925
- CDH23: green, (biallelic; Usher syndrome, type 1D (MIM#601067)) PMID:33316915
- SC5D (sterol-C5-desaturase): green, (biallelic; Lathosterolosis, MIM#607330) PMID:17853487 PMID:12189593
- GLA: green, (x-linked; Fabry disease, MIM#301500) PMID:29649853 PMID:20301469
- HPDL: green, (biallelic; Neurodevelopmental disorder with progressive spasticity and brain white matter abnormalities MIM#619026; Spastic paraplegia 83, autosomal recessive MIM#619027)
- RAG2: green, (biallelic; Severe combined immunodeficiency, B cell-negative, 601457 (3)) PMID:30046960 PMID:26996199
- HEPACAM: green, (biallelic; Megalencephalic leukoencephalopathy with subcortical cysts 2A, MIM#613925 (3)) PMID:21419380
- GTF2H5: green, (biallelic; Trichothiodystrophy 3, photosensitive, MIM# 616395) PMID:30359777 PMID:24986372
- GCH1: green, (biallelic; GTP cyclohydrolase I deficiency MONDO:0100184) PMID:10737119 PMID:9667588
- GALK1: red, (biallelic; Galactokinase deficiency with cataracts	(MIM#230200)) PMID:32807972
- C1QC: green, (biallelic; C1q deficiency, MIM# 613652) PMID:21654842 PMID:8630118
- ISCA2: green, (biallelic; Multiple mitochondrial dysfunctions syndrome 4, MIM #616370) PMID:25539947 PMID:29297947
- SCO2: green, (biallelic; Mitochondrial complex IV deficiency, nuclear type 2 MIM#604377) PMID:15210538 PMID:18924171
- ARSB: green, (biallelic; Mucopolysaccharidosis type VI (Maroteaux-Lamy), 253200 (3)) PMID:11668612 PMID:31142378
- GAMT: green, (biallelic; Cerebral creatine deficiency syndrome 2, 612736 (3)) PMID:33996490 PMID:38469086
- CKAP2L: green, (biallelic; Filippi syndrome, MIM#272440) PMID:25439729 PMID:33913579
- HADHB: green, (biallelic; Mitochondrial trifunctional protein deficiency 2 MIM#620300)
- ADAT3: green, (biallelic; Neurodevelopmental disorder with brain abnormalities, poor growth, and dysmorphic facies, MIM#615286) PMID:23620220 PMID:26842963
- SBF2: green, (biallelic; Charcot-Marie-Tooth disease, type 4B2 , MIM#604563, MONDO:0011475) PMID:12554688 PMID:15477569
- FLVCR1 (FLVCR choline and heme transporter 1): green, (biallelic; Ataxia, posterior column, with retinitis pigmentosa, 609033, Neurodevelopmental disorder MONDO:0700092, FLVCR1-related) PMID:39306721
- C19orf12: green, (biallelic; Neurodegeneration with brain iron accumulation 4, 614298 (3)) PMID:21981780 PMID:31087512
- L2HGDH: green, (biallelic; L-2-hydroxyglutaric aciduria, MIM#236792) PMID:39262645 PMID:10399870
- ZDHHC9: green, (x-linked; Syndromic X-linked intellectual disability, Raymond type MIM#300799 MONDO:0010427) PMID:26000327 PMID:29681091
- INPP5K: green, (biallelic; Muscular dystrophy, congenital, with cataracts and intellectual disability MIM#617404) PMID:28190456 PMID:28190459
- USP9X (ubiquitin specific peptidase 9 X-linked): green, (x-linked; Intellectual developmental disorder 99 MIM#300919; syndromic, female-restricted Intellectual developmental disorder 99 MIM#300968) PMID:31443933 PMID:26833328
- SLC52A2: green, (biallelic; Brown-Vialetto-Van Laere syndrome 2, MIM# 614707) PMID:26973221 PMID:22864630
- PSPH: green, (biallelic; Phosphoserine phosphatase deficiency , MIM# 614023) PMID:26589312 PMID:27161889
- PRICKLE1: red, (biallelic; Epilepsy, progressive myoclonic 1B, MIM# 612437)
- LIPT1: green, (biallelic; Lipoyltransferase 1 deficiency, MIM#616299) PMID:24341803 PMID:29681092
- BOLA3 (bolA family member 3): green, (biallelic; Multiple mitochondrial dysfunctions syndrome 2 with hyperglycinemia MIM#614299) PMID:30302924 PMID:29654549
- GBE1 (1,4-alpha-glucan branching enzyme 1): green, (biallelic; Glycogen storage disease IV, MIM#232500)
- VPS53 (VPS53 subunit of GARP complex): green, (biallelic; Pontocerebellar hypoplasia, type 2E, MIM#615851) PMID:12920088 PMID:24577744
- GNPTAB: green, (biallelic; Mucolipidosis III alpha/beta MIM#252600; Mucolipidosis II alpha/beta MIM#252500) PMID:20301728
- TRAPPC11 (trafficking protein particle complex subunit 11): green, (biallelic; Muscular dystrophy, limb-girdle, type 2S, 615356 (3)) PMID:23830518 PMID:26322222
- NBN: green, (biallelic; Nijmegen breakage syndrome, MIM#251260) PMID:33488600 PMID:33082212
- CPS1: green, (biallelic; Carbamoylphosphate synthetase I deficiency, 237300 (3)) PMID:8486760 PMID:17310273
- BCKDHB: green, (biallelic; Maple syrup urine disease, type Ib 620698) PMID:20301495 PMID:34883003
- F7: green, (biallelic; Factor VII deficiency, 227500 (3))
- TCN2: green, (biallelic; Transcobalamin II deficiency MIM#275350) PMID:19373259 PMID:32841161
- PLPBP: green, (biallelic; Epilepsy, early-onset, vitamin B6-dependent, 617290 (3), Autosomal recessive) PMID:30668673 PMID:31741821
- UBE3B: green, (biallelic; Kaufman oculocerebrofacial syndrome, 244450 (3)) PMID:23200864 PMID:23200864
- IDUA: green, (biallelic; Mucopolysaccharidosis Ih/s (Hurler syndrome) 607014)
- ZMPSTE24: green, (biallelic; Mandibuloacral dysplasia with type B lipodystrophy, MIM# 608612; Restrictive dermopathy, lethal, MIM# 275210) PMID:11923874 PMID:22718200
- SGCG: green, (biallelic; Muscular dystrophy, limb-girdle, type 2C, 253700 (3)) PMID:18285821
- USH1G: green, (biallelic; Usher syndrome, type 1G, 606943 (3)) PMID:20301442
- FUCA1: green, (biallelic; Fucosidosis, MIM# 230000)
- MARS2: green, (biallelic; Combined oxidative phosphorylation deficiency 25; MIM #616430, MONDO:0014636) PMID:25754315 PMID:16672289
- FBLN5: green, (biallelic; Cutis laxa, autosomal recessive, type IA, 219100 (3)) PMID:3232707 PMID:22829427
- CTSK: green, (biallelic; Pycnodysostosis, 265800 (3)) PMID:33151655
- GP1BA: red, (both monoallelic and biallelic; Bernard-Soulier syndrome, type A1 (recessive), (MIM#231200), AR (AR BSS); von Willebrand disease, platelet-type, (MIM#177820), AD (VWD)) PMID:21173099 PMID:24934643
- SPEG: green, (biallelic; Centronuclear myopathy 5, MIM# 615959) PMID:29614691 PMID:30157964
- WDR62: green, (biallelic; Microcephaly 2, primary, autosomal recessive, with or without cortical malformations, MIM #604317) PMID:20890279 PMID:20890278
- LCA5: green, (biallelic; Leber congenital amaurosis 5, MIM# 604537) PMID:10631161 PMID:12642313
- ALDH3A2: green, (biallelic; Sjogren-Larsson syndrome (MIM#270200))
- TFR2: red, (biallelic; Haemochromatosis, type 3, MIM#604250) PMID:29743178
- CISD2: green, (biallelic; Wolfram syndrome 2 MIM#604928; MONDO:0011502) PMID:35055657 PMID:29237418
- ZNF469: green, (biallelic; Brittle cornea syndrome 1, MIM #229200) PMID:33739556 PMID:37098112
- GOSR2: green, (biallelic; Epilepsy, progressive myoclonic 6 MIM#614018; Muscular dystrophy, congenital, with or without seizures MIM#620166) PMID:29855340 PMID:33639315
- BCKDK (branched chain keto acid dehydrogenase kinase): green, (biallelic; Branched-chain ketoacid dehydrogenase kinase deficiency, 614923 (3)) PMID:22956686 PMID:24449431
- ADGRG1: green, (biallelic; Polymicrogyria, bilateral frontoparietal, MIM#606854) PMID:16240336 PMID:33299078
- PEX6: green, (biallelic; Peroxisome biogenesis disorder 4A (Zellweger), MIM# 614862; Peroxisome biogenesis disorder-4B, MIM# 614863) PMID:8940266 PMID:22894767
- HTRA2: green, (biallelic; 3-methylglutaconic aciduria, type VIII, 617248 (3), Autosomal recessive) PMID:27208207 PMID:27696117
- DSP: green, (biallelic; Cardiomyopathy, dilated, with woolly hair and keratoderma (MIM#605676); Epidermolysis bullosa, lethal acantholytic (MIM#609638)) PMID:22795705 PMID:16175511
- PRF1: green, (biallelic; Hemophagocytic lymphohistiocytosis, familial, 2, MIM#603553) PMID:19595804 PMID:26199792
- LMOD3: green, (biallelic; Nemaline myopathy 10, MIM#616165) PMID:25250574 PMID:28815944
- GUCY2D: green, (biallelic; Leber congenital amaurosis 1, MIM#204000) PMID:15024725 PMID:35314386
- FLAD1: green, (biallelic; Lipid storage myopathy due to flavin adenine dinucleotide synthetase deficiency MIM#255100) PMID:34454814 PMID:34718578
- ERCC6: green, (biallelic; Cockayne spectrum with or without cerebrooculofacioskeletal syndrome MONDO:0100506) PMID:20301516
- CSMD1: green, (biallelic; complex neurodevelopmental disorder MONDO:0100038)
- NAA10: green, (x-linked; Ogden syndrome (MIM#300855); Syndromic microphthalmia 1 (MIM#309800)) PMID:26522270 PMID:34200686
- CLDN10: green, (biallelic; HELIX syndrome, MIM#617671) PMID:37984702 PMID:31671507
- CYP4F22: green, (biallelic; Ichthyosis, congenital, autosomal recessive 5, MIM#604777)
- GJC2: green, (biallelic; Leukodystrophy, hypomyelinating, 2, 608804 (3)) PMID:19056803 PMID:31431325
- CHST14: green, (biallelic; Ehlers-Danlos syndrome, musculocontractural type 1, MIM#601776) PMID:34815299
- AGT (angiotensinogen): green, (biallelic; Renal tubular dysgenesis, 267430 (3)) PMID:16116425 PMID:34234805
- USH1C: green, (biallelic; Usher syndrome, type 1C MIM# 276904, MONDO:0010171) PMID:31858762 PMID:10973247
- CEP120: green, (biallelic; Joubert syndrome 31, MIM# 617761; Short-rib thoracic dysplasia 13 with or without polydactyly, MIM# 616300) PMID:27208211 PMID:33486889
- OBSL1: green, (biallelic; 3-M syndrome 2, 612921 (3)) PMID:21737058 PMID:19481195
- SCN1B: green, (biallelic; Developmental and epileptic encephalopathy 52, MIM#617350) PMID:36291443 PMID:31709768
- KCNQ1: green, (biallelic; Jervell and Lange-Nielsen syndrome, 220400 (3)) PMID:29033053 PMID:28438721
- CDC45: green, (biallelic; Meier-Gorlin syndrome 7, 617063) PMID:31474763 PMID:27374770
- PKLR: green, (biallelic; Pyruvate kinase deficiency, MIM#266200) PMID:1896471 PMID:9160692
- ADAMTSL2: green, (biallelic; Geleophysic dysplasia 1, 231050 (3)) PMID:20301776 PMID:38300707
- NDUFS7: green, (biallelic; Mitochondrial complex I deficiency, nuclear type 3 MIM#618224) PMID:17604671 PMID:17275378
- MED23: green, (biallelic; Intellectual developmental disorder, autosomal recessive 18, with or without epilepsy MIM#614249) PMID:21868677 PMID:25845469
- SLC16A2: green, (x-linked; Allan-Herndon-Dudley syndrome, MIM #300523) PMID:20301789 PMID:20083155
- SPINK5: green, (biallelic; Netherton syndrome MIM#256500)
- TMEM126A: green, (biallelic; Optic atrophy 7 MIM#612989) PMID:33879611
- GDI1: green, (x-linked; Intellectual developmental disorder, X-linked 41, MIM #300849) PMID:28863211 PMID:22002931
- ALG6: green, (biallelic; Congenital disorder of glycosylation, type Ic (MIM#603147)) PMID:27498540
- HYCC1: green, (biallelic; Leukodystrophy, hypomyelinating, 5, 610532 (3)) PMID:16951682 PMID:21911699
- CLDN19: green, (biallelic; Hypomagnesaemia 5, renal, with ocular involvement, MIM#248190) PMID:27530400 PMID:17033971
- PHF8: green, (x-linked; Intellectual developmental disorder, X-linked syndromic, Siderius type, MIM#300263) PMID:35469323 PMID:10398231
- ATCAY: green, (biallelic; Ataxia, cerebellar, Cayman type, 601238 (3)) PMID:14556008 PMID:29449188
- BGN: green, (x-linked; Meester-Loeys syndrome (MIM#300989); Spondyloepimetaphyseal dysplasia, X-linked (MIM#300106)) PMID:27632686 PMID:17502576
- ZC4H2: green, (x-linked; Wieacker-Wolff syndrome MIM#314580) PMID:31206972 PMID:37010288
- LAMB1: green, (biallelic; Lissencephaly 5, 615191 (3)) PMID:23472759 PMID:25925986
- SLC39A4: green, (biallelic; Acrodermatitis enteropathica, MIM# 201100) PMID:19370757
- KCNV2: green, (biallelic; Retinal cone dystrophy 3B MIM#610356) PMID:16909397 PMID:18235024
- ASL: green, (biallelic; Argininosuccinic aciduria, 207900 (3)) PMID:2263616 PMID:12384776
- VARS1: green, (biallelic; Neurodevelopmental disorder with microcephaly, seizures, and cortical atrophy MIM#617802) PMID:30755616 PMID:30755602
- CTSC (cathepsin C): green, (biallelic; Haim-Munk syndrome MIM#245010; Papillon-Lefevre syndrome MIM#245000)
- CFAP410: green, (biallelic; Retinal dystrophy with macular staphyloma MIM#617547; Spondylometaphyseal dysplasia, axial MIM#602271) PMID:39232248 PMID:26974433
- TRIM32: green, (biallelic; Muscular dystrophy, limb-girdle, autosomal recessive 8 MIM#254110) PMID:9634523 PMID:10399877
- APTX: green, (biallelic; Ataxia, early-onset, with oculomotor apraxia and hypoalbuminaemia MIM#208920) PMID:30986824 PMID:26256098
- GFM1: green, (biallelic; Combined oxidative phosphorylation deficiency 1, 609060 (3))
- VWF: amber, (biallelic; von Willebrand disease, types 2A, 2B, 2M, and 2N, 613554 (3))
- COL6A3: green, (biallelic; Ullrich congenital muscular dystrophy 1, MIM#254090) PMID:20301676 PMID:37082441
- SLC2A10: green, (biallelic; Arterial tortuosity syndrome, 208050 (3)) PMID:30071989 PMID:16550171
- IER3IP1: green, (biallelic; Microcephaly, epilepsy, and diabetes syndrome, MIM# 614231)
- UFM1: green, (biallelic; Leukodystrophy, hypomyelinating, 14, MIM#617899) PMID:28931644 PMID:29868776
- GPAA1: green, (biallelic; Glycosylphosphatidylinositol biosynthesis defect 15, MIM#617810) PMID:29100095
- ALAD: green, (biallelic; Porphyria, acute hepatic, 612740 (3)) PMID:16343966 PMID:30724374
- NEU1: green, (biallelic; Sialidosis, type I, MIM #256550; Sialidosis, type II, MIM #256550) PMID:11063730 PMID:8985184
- IGHM: amber, (biallelic; Agammaglobulinaemia 1, 601495 (3)) PMID:12370281 PMID:8890099
- PEX13: green, (biallelic; Peroxisome biogenesis disorder 11A (Zellweger), MIM#614883; Peroxisome biogenesis disorder 11B, MIM#614885)
- TPK1: green, (biallelic; Thiamine metabolism dysfunction syndrome 5 (episodic encephalopathy type), 614458 (3)) PMID:33086386 PMID:32679198
- CYP11B2: green, (biallelic; Hypoaldosteronism, congenital, due to CMO I deficiency, MIM#203400) PMID:8439335 PMID:9360501
- MESP2: green, (biallelic; Spondylocostal dysostosis 2, MIM #608681) PMID:18485326 PMID:15122512
- CHAT: green, (biallelic; Myasthenic syndrome, congenital, 6, presynaptic, 254210 (3)) PMID:11172068 PMID:12756141
- CLCN4: green, (x-linked; Raynaud-Claes syndrome, MIM #300114) PMID:27550844 PMID:33951195
- CFH: green, (biallelic; Complement factor H deficiency, 609814 (3))
- TREX1: green, (biallelic; Aicardi-Goutieres syndrome 1, dominant and recessive, MIM# 225750, MONDO:0009165) PMID:20301648 PMID:33996686
- RMRP: green, (biallelic; Cartilage-hair hypoplasia, 250250 (3)) PMID:16244706 PMID:21396580
- MTFMT: green, (biallelic; Leigh Syndrome MONDO:0009723) PMID:21907147 PMID:23499752
- ADAMTS13: green, (biallelic; Thrombotic thrombocytopenic purpura, hereditary, MIM#274150) PMID:16796708 PMID:34702267
- CTC1: green, (biallelic; Cerebroretinal microangiopathy with calcifications and cysts, 612199 (3)) PMID:22267198 PMID:22387016
- NFU1: green, (biallelic; Multiple mitochondrial dysfunctions syndrome 1, MIM#605711) PMID:21944046 PMID:22077971
- DDX59: green, (biallelic; Orofaciodigital syndrome V, 174300 (3)) PMID:28711741 PMID:29127725
- NBAS: green, (biallelic; Short stature, optic nerve atrophy, and Pelger-Huet anomaly, MIM#614800; Infantile liver failure syndrome 2, MIM#616483) PMID:20577004 PMID:26073778
- HCFC1: green, (x-linked; Methylmalonic aciduria and homocysteinemia, cblX type, MIM#309541) PMID:34164576
- DCX: green, (x-linked; Lissencephaly, X-linked MIM#300067; Subcortical laminal heterotopia, X-linked MIM#300067) PMID:10915612 PMID:9489699
- SCO1: green, (biallelic; Mitochondrial disease MONDO:0044970; Mitochondrial complex IV deficiency, nuclear type 4 MIM#619048) PMID:11013136 PMID:19295170
- DDHD2: green, (biallelic; Spastic paraplegia 54, autosomal recessive, MIM#615033) PMID:23486545 PMID:24482476
- AIPL1: green, (biallelic; Leber congenital amaurosis 4, 604393; Cone-rod dystrophy, 604393) PMID:33067476
- TTI2: green, (biallelic; Intellectual developmental disorder, autosomal recessive 39 MIM#615541) PMID:32061250 PMID:23956177
- RAG1: green, (biallelic; Alpha/beta T-cell lymphopenia with gamma/delta T-cell expansion, severe cytomegalovirus infection, and autoimmunity MIM# 609889; Combined cellular and humoral i)
- ADA2: green, (biallelic; Vasculitis, autoinflammation, immunodeficiency, and haematologic defects syndrome, MIM# 615688) PMID:24552284 PMID:24552285
- NDUFS6: green, (biallelic; Mitochondrial complex I deficiency, nuclear type 9 (MIM#618232)) PMID:15372108 PMID:19259137
- ATP7A: green, (x-linked; Menkes disease(MIM#309400); Occipital horn syndrome(MIM#304150)) PMID:20170900 PMID:33137485
- MTO1: green, (biallelic; Combined oxidative phosphorylation deficiency 10, MIM#614702) PMID:26061759 PMID:29331171
- FKBP10: green, (biallelic; Bruck syndrome MIM#259450; osteogenesis imperfecta, type XI, MIM#610968) PMID:20362275 PMID:22718341
- TRAPPC12: green, (biallelic; Encephalopathy, progressive, early-onset, with brain atrophy and spasticity, MIM# 617669) PMID:32369837 PMID:28777934
- ABHD5: green, (biallelic; Chanarin-Dorfman syndrome, MIM#275630)
- CD81: red, (biallelic; Immunodeficiency, common variable, 6, 613496 (3)) PMID:20237408 PMID:35849269
- TBX22: red, (x-linked; Cleft palate with ankyloglossia, MIM #303400) PMID:36901693 PMID:22784330
- ERCC4: green, (biallelic; Fanconi anemia, complementation group Q, MIM# 615272 MONDO:0014108; Xeroderma pigmentosum, group F, MIM# 278760 MONDO:0010215)
- SDCCAG8 (SHH signaling and ciliogenesis regulator SDCCAG8): green, (biallelic; Bardet-Biedl syndrome 16 (MIM# 615993); Senior-Loken syndrome 7 (MIM# 613615)) PMID:22819833 PMID:20835237
- OFD1: green, (x-linked; Joubert syndrome 10 MIM#300804; Simpson-Golabi-Behmel syndrome, type 2 MIM#300209) PMID:22619378 PMID:31373179
- PLA2G6: green, (biallelic; Neurodegeneration with brain iron accumulation 2B MIM#610217; Infantile neuroaxonal dystrophy 1 MIM#256600) PMID:35803092
- TNFRSF13B: red, (biallelic; Immunodeficiency, common variable, 2, 240500 (3)) PMID:31681265
- FLVCR2: green, (biallelic; Proliferative vasculopathy and hydraencephaly-hydrocephaly syndrome, 225790 (3)) PMID:30712878 PMID:20206334
- IVD: green, (biallelic; Isovaleric acidemia, MIM #243500) PMID:38484105 PMID:15486829
- CRB2: green, (biallelic; Ventriculomegaly with cystic kidney disease, MIM# 219730; MONDO:0009063) PMID:25557780 PMID:33687977
- RPGRIP1: green, (biallelic; Cone-rod dystrophy 13 MIM#608194, MONDO:0011987, Leber congenital amaurosis MIM#61382,MONDO:0013446) PMID:25414380 PMID:28456785
- KRT5: green, (biallelic; Epidermolysis bullosa simplex 2D, generalized, intermediate or severe, autosomal recessive, MIM#619599) PMID:31302245 PMID:31312705
- CC2D2A: green, (biallelic; COACH syndrome, MIM#216360; Joubert syndrome 9, MIM#612285) PMID:18387594 PMID:18950740
- RDH12: green, (biallelic; Leber congenital amaurosis 13, MIM#612712) PMID:31884613 PMID:19011012
- CD40: green, (biallelic; Immunodeficiency with hyper-IgM, type 3, 606843 (3))
- SLC9A3 (solute carrier family 9 member A3): amber, (biallelic; Diarrhea 8, secretory sodium, congenital, 616868 (3), Autosomal recessive) PMID:30633106 PMID:31276831
- PDHA1: green, (x-linked; Pyruvate dehydrogenase E1-alpha deficiency (MIM#312170)) PMID:22142326 PMID:28584645
- GAA: green, (biallelic; Glycogen storage disease II (Pompe disease), 232300) PMID:25103075 PMID:27365701
- PHYH: green, (biallelic; Refsum disease MIM#266500) PMID:20301527 PMID:9326939
- ZAP70: green, (biallelic; Autoimmune disease, multisystem, infantile-onset, 2 MIM#617006; Immunodeficiency 48 MIM#269840) PMID:8124727 PMID:8202712
- STX11: green, (biallelic; Haemophagocytic lymphohistiocytosis, familial, 4, MIM#603552) PMID:20486178 PMID:16582076
- MCOLN1: green, (biallelic; Mucolipidosis IV MIM#252650) PMID:33963976 PMID:32604955
- HSPD1: green, (biallelic; Leukodystrophy, hypomyelinating, 4 MIM#612233) PMID:18571143 PMID:27405012
- NDUFS4: green, (biallelic; Mitochondrial complex I deficiency, nuclear type 1, MIM#252010)
- HAX1: green, (biallelic; Neutropenia, severe congenital 3, autosomal recessive, MIM#610738) PMID:17187068 PMID:18611981
- MOCS1: green, (biallelic; Molybdenum cofactor deficiency A, MIM#252150) PMID:27604308 PMID:9731530
- NEB: green, (biallelic; Nemaline myopathy 2, autosomal recessive (MIM#256030); Arthrogryposis multiplex congenita 6 (MIM#619334)) PMID:10051637 PMID:22367672
- BMPER: green, (biallelic; Diaphanospondylodysostosis, 608022 (3)) PMID:20869035 PMID:30006055
- KRT85: red, (biallelic; Ectodermal dysplasia 4, hair/nail type, 602032 (3))
- ALG12: green, (biallelic; Congenital disorder of glycosylation, type Ig MIM# 607143) PMID:31481313
- POR: green, (biallelic; Antley-Bixler syndrome with genital anomalies and disordered steroidogenesis, 201750 (3)) PMID:27604308 PMID:20301592
- GPSM2: green, (biallelic; Chudley-McCullough syndrome, MIM#604213) PMID:20602914 PMID:22578326
- SGCA: green, (biallelic; Muscular dystrophy, limb-girdle, autosomal recessive 3 MIM#608099; autosomal recessive limb-girdle muscular dystrophy type 2D, MONDO:0011968) PMID:30007747 PMID:9192266
- COL4A5: green, (x-linked; Alport syndrome 1, X-linked, MIM#301050) PMID:36531881 PMID:19965530
- ODAD2: green, (biallelic; Ciliary dyskinesia, primary, 23, 615451 (3)) PMID:31765523 PMID:23849778
- ATAD1: green, (biallelic; Hyperekplexia 4, MIM#618011) PMID:28180185 PMID:29390050
- GTPBP2: green, (biallelic; Jaberi-Elahi syndrome, MIM#617988) PMID:30790272 PMID:26675814
- VSX2 (visual system homeobox 2): green, (biallelic; Microphthalmia with coloboma 3, MIM# 610092; Microphthalmia, isolated 2, MIM# 610093) PMID:15257456 PMID:8630490
- PANK2: green, (biallelic; Neurodegeneration with brain iron accumulation 1, MIM#234200) PMID:15911822
- EPCAM: green, (biallelic; Diarrhea 5, with tufting enteropathy, congenital, 613217 (3)) PMID:24142340
- MANBA: green, (biallelic; Mannosidosis, beta, MIM#248510)
- PAH: green, (biallelic; Phenylketonuria, MIM#261600) PMID:27604308 PMID:3008810
- MPV17: green, (biallelic; Mitochondrial DNA depletion syndrome 6 (hepatocerebral type), MIM#256810) PMID:22508010 PMID:26437932
- IFNGR1: green, (biallelic; Immunodeficiency 27A, mycobacteriosis, MIM#209950) PMID:15589309 PMID:10192386
- CASR: green, (biallelic; Hyperparathyroidism, neonatal MIM#239200) PMID:22620673 PMID:26646938
- RSPH1: green, (biallelic; Ciliary dyskinesia, primary, 24 MIM#615481) PMID:23993197 PMID:24568568
- HPGD: green, (biallelic; Cranioosteoarthropathy, 259100 (3)) PMID:20406614 PMID:32282352
- MMAB: green, (biallelic; Methylmalonic aciduria, vitamin B12-responsive, cblB type MIM#251110) PMID:12471062 PMID:24813872
- DCDC2: green, (biallelic; Nephronophthisis 19, MIM #616217; Sclerosing cholangitis, neonatal, MIM #617394) PMID:25557784 PMID:31821705
- CPT2: green, (biallelic; CPT II deficiency, infantile MIM#600649; CPT II deficiency, lethal neonatal MIM#608836) PMID:32295037
- HSD17B10: green, (x-linked; HSD10 mitochondrial disease, MIM#300438) PMID:38841322 PMID:22127393
- SGCD: green, (biallelic; Muscular dystrophy, limb-girdle, autosomal recessive 6, MIM# 601287) PMID:8841194 PMID:19259135
- NAGS: green, (biallelic; N-acetylglutamate synthase deficiency MIM#237310) PMID:12594532 PMID:17421020
- PRPS1: green, (x-linked; PRPS1 deficiency disorder MONDO:0100061; Phosphoribosylpyrophosphate synthetase superactivity MIM#300661 MONDO:0010395)
- SLC38A8: green, (biallelic; Foveal hypoplasia 2, with or without optic nerve misrouting and/or anterior segment dysgenesis, 609218 (3)) PMID:24290379 PMID:32744312
- NKX3-2: green, (biallelic; Spondylo-megaepiphyseal-metaphyseal dysplasia, 613330 (3), Autosomal recessive) PMID:20004766 PMID:29704686
- CD55 (CD55 molecule (Cromer blood group)): green, (biallelic; Complement hyperactivation, angiopathic thrombosis, and protein-losing enteropathy, 226300 (3), Autosomal recessive) PMID:28657829
- CLCNKB: green, (biallelic; Bartter syndrome, type 3 MIM#607364) PMID:25810436 PMID:24965226
- ABCA4 (ATP binding cassette subfamily A member 4): red, (biallelic; Cone-rod dystrophy 3 MIM#604116; Stargardt disease 1 MIM#248200)
- CCDC40: green, (biallelic; Ciliary dyskinesia, primary, 15 MIM#613808) PMID:21131974 PMID:31650533
- LRAT: green, (biallelic; Retinal dystrophy, early-onset severe; Leber congenital amaurosis 14) PMID:11381255 PMID:18055821
- CIT: green, (biallelic; Microcephaly 17, primary, autosomal recessive, 617090 (3)) PMID:27453578 PMID:27503289
- TRMT10A: green, (biallelic; Microcephaly, short stature, and impaired glucose metabolism, 616033 (3)) PMID:24204302 PMID:25053765
- MMADHC: green, (biallelic; Methylmalonic aciduria and homocystinuria, cblD type, 277410 (3)) PMID:18385497 PMID:33552904
- COLQ: green, (biallelic; Myasthenic syndrome, congenital, 5 MIM#603034; MONDO:0011281) PMID:9689136 PMID:9758617
- SQSTM1: green, (biallelic; Neurodegeneration with ataxia, dystonia, and gaze palsy, childhood-onset, MIM#617145) PMID:27545679 PMID:39214971
- DDR2: green, (biallelic; Spondylometaepiphyseal dysplasia, short limb-hand type, 271665 (3)) PMID:19110212 PMID:20223752
- SLC9A6: green, (x-linked; Intellectual developmental disorder, X-linked syndromic, Christianson type MIM#300243) PMID:18342287 PMID:19377476
- VLDLR: green, (biallelic; Cerebellar hypoplasia, impaired intellectual development, and dysequilibrium syndrome MIM#224050) PMID:16080122 PMID:18326629
- CLN3 (CLN3 lysosomal/endosomal transmembrane protein, battenin): amber, (biallelic; Ceroid lipofuscinosis, neuronal, 3, MIM# 204200; MONDO:0008767) PMID:7553855 PMID:9004140
- SUCLA2: green, (biallelic; Mitochondrial DNA depletion syndrome 5 (encephalomyopathic with or without methylmalonic aciduria), MIM#612073)
- STRA6: green, (biallelic; Microphthalmia, isolated, with coloboma 8 MIM#601186; Microphthalmia, syndromic 9 MIM#601186) PMID:17273977 PMID:17503335
- AP3B2: green, (biallelic; Developmental and epileptic encephalopathy 48 MIM#617276) PMID:36356440 PMID:27889060
- TPI1: green, (biallelic; Haemolytic anaemia due to triosephosphate isomerase deficiency MIM#615512) PMID:9338582 PMID:32873690
- EMG1: red, (biallelic; Bowen-Conradi syndrome, 211180 (3)) PMID:19463982
- ITGA6: green, (biallelic; Epidermolysis bullosa, junctional, with pyloric stenosis, 226730 (3)) PMID:9158140 PMID:20301336
- RIN2: green, (biallelic; Macrocephaly, alopecia, cutis laxa, and scoliosis, 613075 (3)) PMID:19631308 PMID:20424861
- WNT1: green, (biallelic; Osteogenesis imperfecta, type XV, 615220 (3)) PMID:23499310
- WRAP53: green, (biallelic; Dyskeratosis congenita, autosomal recessive 3, 613988 (3)) PMID:21205863 PMID:29514627
- HBA1: red, (biallelic; Erythrocytosis 7, MIM# 617981; Heinz body anemias, alpha-, MIM# 140700) PMID:21381239 PMID:11722414
